MYOD1 (myogenic differentiation 1)
Homo sapiens, ChEA3 tissue library, endocrine glands

Content: genes co-expressed with the factor in samples of this tissue

Co-expressed genes (300):
ATP8A2P1, RP11-746M1.2, CYP4A26P, OR7E101P, RPSAP65, ATXN3L, OR5AK2, RP11-408E5.4, OR6M3P, RBMY1A1, RP11-645C24.4, LY6L, RP11-368M16.7, RP11-131M6.1, MYBPC1, ADAM5, AKAP4, RP11-96L14.8, PPP1R2P2, MGAM2, MYLK2, RNASE11, CAPN3, RP11-402G3.3, ENPP7P3,
ADAM7, AC096579.13, CALML3, RP11-322N21.2, RP5-937E21.8, CXorf51B, SLC25A24P1, DEFB109A, PPP1R2B, NBPF5P, CCDC179, RP11-23J9.6, TEX12, RNY4P13, ANKRD62P1, RP11-249L12.1, RP11-794P6.2, RP11-402G3.5, BP-2171C21.2, FRG2KP, DEFB109B, RP1-172N19.1, DDN, RP5-905H7.10, UGT2B17,
MRPL35P3, C16orf82, GS1-600G8.4, RP11-303G3.6, BMS1P3, H3-4, TP53TG3, PPP1R2P1, TRBV27, RP11-369J21.13, FAM236A, XX-FW81066F1.2, DEFB109D, PARP4P3, CTD-2547E10.6, RP11-382B18.5, ADPRHL1, RP11-403I13.4, IL21, HSFY2, RP11-236F9.2, BMS1P21, RP11-84A14.6, CLDN34, ZNF705A,
TRGV2, XXBAC-BPG32J3.20, TMEM202, TUBA3C, RP11-343C2.7, RP11-495P10.10, IFITM4P, SAA2-SAA4, TTC4P1, SMCP, PGBD4P3, RP3-465N24.5, AP005242.1, OR10G2, RP11-104H15.12, RP11-157L3.6, DNAJB8, SLC25A51P1, IFNG, RPSAP41, ENPP7P4, ZNF705EP, ENPP7P1, CTD-2313N18.7, TDH,
KRT5, TSSK1B, CATSPERZ, OR10R3P, TRAJ54, PRB3, RP11-73B2.6, PPP1R2, TEX21P, OFD1P6Y, SYNM, AC098826.5, DES, RP11-672F9.1, CH17-472G23.1, RP11-451G4.2, IQCF4P, RPL23AP1, RP11-141C7.5, CTD-2285G11.1, RP11-551L14.8, RP11-96A1.4, MCHR2, RPS21P4, MED28P7,
PRSS51, RP11-123K3.4, HCG27, CDR1, RP11-508N22.9, TRGV3, GREP1, AL450992.6, CLEC12B, RNF2P1, ANTXRL, PFN1P6, RP11-23J9.7, NBPF4, OR2C3, GUCY2C, RP11-141C7.2, SPINK7, AC007272.3, RP11-265D19.6, MT1X, RP11-307F22.2, OR10R2, RP11-506K19.1, TRPC5OS,
CYP4F25P, RP11-262H14.11, CDIPTOSP, RP11-55J15.2, RP11-322E11.6, RP13-210D15.9, AC003958.1, KRT41P, OR6E1P, ACOT6, RP11-702H23.2, MMP12, RP11-206L10.8, RP11-266K4.1, OR6F1, HJV, GRIP2, MIPEPP3, DEFB131A, AC010547.9, ANTXRLP1, RP11-213G2.1, IQCF5, ADIPOQ, AC005779.2,
LDC1P, BMS1P4, CD99P1, BMS1P7, MBL1P, PFN1P4, AC092835.2, RP11-903H12.5, RP11-204M4.2, CST13P, FAM90A26, TUBA3D, DCAF8L2, AC090958.5, PFN1P10, FXYD6-FXYD2, RP11-403F21.4, ZBTB32, COCH, SCAMP1, AC009120.3, STAC3, CFAP99, ALG1L2, OR5E1P,
AC007875.2, ANKRD18DP, HAPSTR1, PFN1P3, RP11-513O17.1, PRM2, RP11-50E11.2, IDI2, RP11-15B24.3, SPEM1, PDZK1P1, ULK4P1, GS1-259H13.13, RP13-210D15.4, SLC25A24P2, RP11-119D9.4, KLRA1P, SMURF2P1, RP11-407P15.1, CXorf49, CXorf49B, CTB-161M19.2, AC131097.4, LA16C-306E5.2, LMAN1L,
FGF10, CTD-2134P3.2, KIZ, RP11-100G15.10, RNASE2, MYBPH, KIAA0040, RP11-605P22.1, LBX1, ACTN3, MICE, GRIFIN, LILRA3, C5orf67, BOD1L2, RP11-146B14.1, MUC5B, CMTM2, RP11-392E22.5, REP15, ACSM5P1, RP11-1223D19.2, RP11-403P17.5, CTD-2302A16.2, RP11-248C1.3,
CALHM6, ADGRG3, ALX3, RNASE4, H3P4, HMGB1P35, IGHE, MRLN, RBBP4P2, ANOS2P, OR14A2, TMED11P, ZCCHC18, PLGLB2, NOS2P2, MYH1, PGAM2, PARGP1, MT1DP, RPL23AP51, C11orf97, AC213203.1, AC007228.8, RP11-553K23.2, RP11-885B4.2,
TAS2R1, AC103563.4, ZP3RP, RP11-27I1.4, AC093063.2, RP11-574E24.3, DPYS, OR5BT1P, ZNF512, ATE1OSP, VPS11, ADAD2, RP11-613H2.1, RP4-777O23.3, ULK4P2, OR5AH1P, RP11-295P9.13, TSSK2, C1QTNF9, GLUD1P6, CCPG1, RNASE12, RP11-815J4.6, XXBAC-BPG181B23.6, MYLK4
